# stem cell division (GO:0017145)

Organism: Homo sapiens
Source: miEAA, GO Annotations indirect mature

microRNAs (139):
hsa-miR-101-5p, hsa-miR-488-3p, hsa-miR-7106-5p, hsa-miR-5682, hsa-miR-520d-3p, hsa-miR-4284, hsa-miR-519b-3p, hsa-miR-4295, hsa-miR-5692b, hsa-miR-3689b-3p, hsa-miR-18a-5p, hsa-miR-130b-3p, hsa-miR-4668-3p, hsa-miR-450a-1-3p, hsa-miR-6769a-5p, hsa-miR-374c-5p, hsa-miR-4728-5p, hsa-miR-4477a, hsa-miR-6871-3p, hsa-miR-454-3p, hsa-miR-6807-5p, hsa-miR-5692c, hsa-miR-149-3p, hsa-miR-889-3p, hsa-miR-3666,
hsa-miR-302e, hsa-miR-193b-3p, hsa-miR-3689c, hsa-miR-6513-5p, hsa-miR-200a-5p, hsa-miR-374b-5p, hsa-miR-497-5p, hsa-miR-3121-3p, hsa-miR-374a-3p, hsa-miR-646, hsa-miR-1273h-5p, hsa-miR-383-3p, hsa-miR-200b-5p, hsa-miR-519c-3p, hsa-miR-4635, hsa-miR-7977, hsa-miR-373-3p, hsa-miR-661, hsa-miR-520c-3p, hsa-miR-4524a-5p, hsa-miR-6799-5p, hsa-miR-424-5p, hsa-miR-10a-5p, hsa-miR-1266-3p, hsa-miR-3177-5p,
hsa-miR-369-3p, hsa-miR-3122, hsa-miR-670-5p, hsa-miR-183-5p, hsa-miR-379-5p, hsa-miR-3529-5p, hsa-miR-130a-3p, hsa-miR-19b-3p, hsa-miR-6779-5p, hsa-miR-30b-3p, hsa-miR-6788-5p, hsa-miR-302b-3p, hsa-miR-29a-3p, hsa-miR-302a-3p, hsa-miR-15a-5p, hsa-miR-29b-1-5p, hsa-miR-6769b-5p, hsa-miR-339-5p, hsa-miR-615-3p, hsa-miR-30c-2-3p, hsa-miR-552-3p, hsa-miR-1225-3p, hsa-miR-372-3p, hsa-miR-6074, hsa-miR-655-3p,
hsa-miR-5008-5p, hsa-miR-520e-3p, hsa-miR-4764-5p, hsa-miR-1265, hsa-miR-302c-3p, hsa-miR-6748-5p, hsa-miR-4650-3p, hsa-miR-18a-3p, hsa-miR-4695-5p, hsa-miR-6883-5p, hsa-miR-374a-5p, hsa-miR-3913-5p, hsa-miR-192-5p, hsa-miR-4451, hsa-miR-887-5p, hsa-miR-4524b-5p, hsa-miR-3613-5p, hsa-miR-511-3p, hsa-miR-30c-1-3p, hsa-miR-16-5p, hsa-miR-495-5p, hsa-miR-4705, hsa-miR-6894-3p, hsa-miR-335-5p, hsa-miR-6768-5p,
hsa-miR-591, hsa-miR-503-5p, hsa-miR-1277-5p, hsa-let-7b-5p, hsa-miR-218-5p, hsa-miR-24-3p, hsa-miR-4719, hsa-miR-520b-3p, hsa-miR-195-5p, hsa-miR-513b-5p, hsa-miR-6838-5p, hsa-miR-29b-3p, hsa-miR-99a-5p, hsa-miR-6780a-5p, hsa-miR-6514-3p, hsa-miR-4746-3p, hsa-miR-301b-3p, hsa-miR-26b-5p, hsa-miR-1233-3p, hsa-miR-3689a-3p, hsa-miR-3691-3p, hsa-miR-15b-5p, hsa-miR-302d-3p, hsa-miR-4423-5p, hsa-miR-5197-3p,
hsa-miR-29c-3p, hsa-miR-5580-3p, hsa-miR-6785-5p, hsa-miR-873-5p, hsa-miR-4536-5p, hsa-miR-3120-3p, hsa-miR-519a-3p, hsa-miR-203a-3p, hsa-miR-520a-3p, hsa-miR-3116, hsa-miR-6734-3p, hsa-miR-3148, hsa-miR-301a-3p, hsa-miR-361-5p
